triangular mouth
Homo sapiens, Harmonizome dataset HPO Gene-Disease Associations

The presence of a triangular form of the mouth. (Human Phenotype Ontology, HP_0000207)

Link: http://compbio.charite.de/hpoweb/showterm?id=HP:0000207
Set type: phenotype
Association: gene-phenotype associations by mapping disease genes to disease phenotypes
Measurement: association by data aggregation

Genes (7):
BUB1B, INPP5E, KIF7, PIGA, ROR2, TFAP2B, WNT5A
